L-glutamate import
Danio rerio, Gene Ontology annotations

The directed movement of L-glutamate, the L-enantiomer of the anion of 2-aminopentanedioic acid, into a cell or organelle.

Identifier: GO:0051938
Synonyms: L-glutamate uptake
Parent terms: is a dicarboxylic acid transport; is a acidic amino acid transport; is a L-amino acid transport
Child terms with annotated genes: L-glutamate transmembrane transport (12)
Aspect: biological process
Evidence codes: ISS sequence or structural similarity

Genes annotated directly (3):
- slc17a6a (solute carrier family 17 member 6a): involved in, ISS
- slc17a6b (solute carrier family 17 member 6b): involved in, ISS
- slc17a8 (solute carrier family 17 member 8): involved in, ISS

Further genes annotated to more specific terms (9):
- slc25a22b (solute carrier family 25 member 22b)
- slc17a7b (solute carrier family 17 member 7b)
- slc25a22a (solute carrier family 25 member 22a)
- slc1a6 (solute carrier family 1 member 6)
- slc1a2b (solute carrier family 1 member 2b)
- slc1a9 (solute carrier family 1 member 9)
- ttyh3b (tweety family member 3b)
- slc1a8b (solute carrier family 1 member 8b)
- slc7a11 (solute carrier family 7 member 11)
